thiazole biosynthesis III (eukaryotes)
Saccharomyces cerevisiae, YeastCyc, ConsensusPathDB

Genes (1):
- THI4 (thiamine thiazole synthase)
